Organism: Xenopus laevis
Source: Alliance of Genome Resources disease annotations
Evidence codes: IEA electronic annotation

Associated genes (1):
- alg2.L (ALG2, alpha-1,3/1,6-mannosyltransferase L homeolog): implicated via orthology, IEA based on ALG2 (Hsa)

Disease: congenital disorder of glycosylation Ii
A congenital disorder of glycosylation I that is characterized by iris coloboma, cataract, infantile spasms, developmental delay and abnormal coagulation factors and has material basis in compound heterozygous mutation in the ALG2 gene on chromosome 9q22.
Identifier: DOID:0080561
Synonyms: ALG2-CONGENITAL DISORDER OF GLYCOSYLATION; CDG1I; CDG Ii; CDGIi; congenital disorder of glycosylation 1i; congenital disorder of glycosylation type 1I
Parent terms: is a congenital disorder of glycosylation type I; is a autosomal recessive disease
